# adenoiditis

Organism: Homo sapiens
Source: Harmonizome dataset DISEASES Text-mining Gene-Disease Association Evidence Scores
Set type: disease
Association: gene-disease associations from automated text-mining of biomedical literature
Measurement: association by text-mining

An upper respiratory tract disease which involves inflammation, pain, and swelling of the adenoid tissue due to the infection by bacteria and viruses. It occurs primarily in children and may be secondary to an allergy, infection of nose or throat and an obstruction of the eustachian tube. The infection has_symptom pain, has_symptom redness, has_symptom swelling, and has_symptom difficulty swallowing. (Human Disease Ontology, DOID_0050145)

Genes (16):
RING1, CARD9, LY75, TYROBP, TREM1, BCL10, MALT1, CD209, CD79A, LGALS1, SYK, CD69, TSPO, CD68, SRC, LYZ
